Gene list: Proteins Involved in Osteoarthritis
Species: Homo sapiens
Database: Enrichr library Elsevier Pathway Collection
Set type: genes taking part in a curated pathway
Resource: http://www.transgene.ru/disease-pathways/

Genes (86):
ACAN, ACVRL1, ADAMTS4, ADAMTS5, ADIPOQ, AGER, AKT1, ASPN, BMP2, BMP7, CALCA, CASP1, CAV1, CCL5, CD44, CEBPB, COL10A1, COL2A1, COL9A1, COL9A2, COMP, CTNNB1, CXCL8, EDN1, EPAS1,
F2RL1, FAS, FGF2, FN1, FRZB, GADD45B, GDF5, HIF1A, HTRA1, IGF1, IGFBP3, IL10, IL15, IL18, IL1A, IL1B, IL1RN, IL4, IL6, ITGB1, LEP, MATN1, MATN3, MIR140, MMP1,
MMP13, MMP2, MMP3, MMP8, MMP9, NAMPT, NOS2, PLAU, PLAUR, PPARG, PRG4, PTGDS, PTGER4, PTGES, PTGS2, PTHLH, PTN, RUNX2, SDC4, SIRT1, SMAD3, SMURF2, SOX9, SPP1, TGFB1,
TGFB2, TGM2, THBS1, TIMP1, TIMP3, TLR2, TLR4, TNF, VDR, VEGFA, WIF1
